Organism: Sus scrofa
Source: Gene Ontology annotations
Aspect: biological process
Evidence codes: IEA electronic annotation

Genes annotated directly (2):
- SLC30A2 (solute carrier family 30 member 2): involved in, IEA
- AP3D1 (adaptor related protein complex 3 subunit delta 1): involved in, IEA

GO term: zinc ion import into lysosome
The directed import of zinc(2+) from the cytosol, across an organelle membrane, into a lysosome.
Identifier: GO:0140916
Parent terms: is a lysosomal transport; is a vacuolar transmembrane transport; is a zinc ion import into organelle
